Organism: Aspergillus nidulans FGSC A4
Source: Gene Ontology annotations
Aspect: cellular component
Evidence codes: IBA biological aspect of ancestor

Genes annotated directly (1):
- ANIA_06685 (putative cellular morphogenesis protein (Rax2)): is active in, IBA

GO term: plasma membrane of growing cell tip
Any plasma membrane part that is part of a growing cell tip.
Identifier: GO:1902929
Synonyms: growing cell tip plasma membrane part; plasma membrane part of growing cell end; plasma membrane part of growing cell tip
Parent terms: is a plasma membrane of cell tip; part of growing cell tip
